# ParietalLobe

Organism: Homo sapiens
Source: Enrichr library Human Gene Atlas
Set type: genes expressed above or below average in a tissue or tissue sample
Resource: http://biogps.org/downloads/

Genes (26):
ADAMTSL3, ARHGAP32, C6orf89, CNP, CSMD1, EPHA4, FRMPD4, GPRC5B, LPAR1, MAST2, MBNL2, NCAM1, NECAB1, NLN, NPM2, PHF24, PIP4K2A, SNHG7, TMCC1, TMEM132D, TOP3A, TRIM2, UGT8, UNC80, ZNF154,
ZNF605
